Organism: Rattus norvegicus
Source: Gene Ontology annotations
Aspect: molecular function
Evidence codes: IBA biological aspect of ancestor; IDA direct assay; IEA electronic annotation; IMP mutant phenotype; IPI physical interaction; ISO sequence orthology; ISS sequence or structural similarity; NAS non-traceable author statement

Genes annotated directly (35):
- Itga5: enables, IPI with Itgb1 PMID:18167060; IEA; ISO
- Icam1 (intercellular adhesion molecule 1): enables, IMP PMID:16825578; IEA; ISO
- Nf2 (NF2, moesin-ezrin-radixin like (MERLIN) tumor suppressor): enables, IPI with Itgb1 PMID:9858254; IBA
- Timp2 (TIMP metallopeptidase inhibitor 2): enables, IPI with Itga3 PMID:15901773; ISO
- Icam5 (intercellular adhesion molecule 5): enables, IDA PMID:10741396; IEA
- Tnr (tenascin R): enables, IPI with Itgb1 PMID:18658130
- Itga2: enables, IMP PMID:17118629
- Tln1 (talin 1): enables, IPI with Itgb1 PMID:16935300; ISO
- Mmp14 (matrix metallopeptidase 14): enables, IPI with Itgb1 PMID:19027888
- Fgf2 (fibroblast growth factor 2): enables, ISS; IEA; ISO
- Tspan8 (tetraspanin 8): enables, IPI with Itga4 PMID:20124479
- Gfap (glial fibrillary acidic protein): enables, IDA PMID:16988027
- Itgb1: enables, IMP PMID:17118629; IPI with Itga5 PMID:18167060; IPI with Itga3 PMID:2223092; IBA; 2 more
- Spp1 (secreted phosphoprotein 1): enables, ISS; IBA; IEA; ISO
- Ilk (integrin-linked kinase): enables, IPI with Itgb1 PMID:11133699; ISO
- Dmd (dystrophin): enables, IPI with Itgb1 PMID:18677563
- Itgb1bp2: enables, IPI with Itgb1 PMID:10506186
- Lyn (LYN proto-oncogene, Src family tyrosine kinase): enables, IDA PMID:15504915
- Pxn (paxillin): enables, IPI with Itgb1 PMID:16935300
- Itga3: enables, IPI with Itgb1 PMID:2223092
- Ptk2 (protein tyrosine kinase 2): enables, IPI with Itgb1 PMID:16935300; IPI with Itgb1 PMID:18465789; ISO
- Gfra1 (GDNF family receptor alpha 1): enables, IPI with Itgb1 PMID:18465789
- Ccn5 (cellular communication network factor 5): enables, IDA PMID:24488697; IBA
- Anp32a (acidic nuclear phosphoprotein 32 family member A): enables, IPI with Itga3 PMID:17016859
- Itga7: enables, IPI with Itgb1 PMID:1315319
- Gsk3b (glycogen synthase kinase 3 beta): enables, IPI with Itgb1 PMID:18677563
- Egfr (epidermal growth factor receptor): enables, IPI with Itga5 PMID:21349584
- Cd9 (CD9 molecule): enables, IPI with Itgb5 PMID:17684062; IPI with Itga4 PMID:20124479; IEA; ISO
- Icam4 (intercellular adhesion molecule 4, Landsteiner-Wiener blood group): enables, IEA
- Tcam1 (testicular cell adhesion molecule 1): enables, IEA
- Thy1 (Thy-1 cell surface antigen): enables, IEA; ISS; ISO; ISS PMID:18346467
- Vcam1 (vascular cell adhesion molecule 1): enables, IMP PMID:1377031; IEA; ISO
- Cd151 (CD151 molecule (Raph blood group)): enables, IPI with Itga4 PMID:20124479; IEA; ISO
- Casr (calcium-sensing receptor): enables, IPI with Itgav PMID:21969374; IPI with Itgb8 PMID:21969374; IPI with Itga1 PMID:21969374; IPI with Itgb1 PMID:21969374; 1 more
- Slc6a4 (solute carrier family 6 member 4): enables, ISS; IEA; ISO

Genes annotated directly: enables, IBA; IEA; ISO (7):
- Adam15 (ADAM metallopeptidase domain 15)
- Esm1 (endothelial cell-specific molecule 1)
- Gpnmb (glycoprotein nmb)
- Itgb3
- Itgb6
- Lamb1 (laminin subunit beta 1)
- Sema7a (semaphorin 7A (John Milton Hagen blood group))

Genes annotated directly: enables, IBA; ISO (6):
Ccn2, Fn1, Ccn3, Ccn1, Tnn, Jam3

Genes annotated directly: enables, IEA; ISO (22):
- Angptl3 (angiopoietin-like 3)
- Anxa7 (annexin A7)
- Calr (calreticulin)
- Cib2
- Col16a1 (collagen type XVI alpha 1 chain)
- Fap (fibroblast activation protein, alpha)
- Fbln1 (fibulin 1)
- Fbn1 (fibrillin 1)
- Icam2 (intercellular adhesion molecule 2)
- Isg15 (ISG15 ubiquitin-like modifier)
- Itgav
- Itgb5
- Lama5 (laminin subunit alpha 5)
- Lamb2 (laminin subunit beta 2)
- Lcp1 (lymphocyte cytosolic protein 1)
- Lrp12 (LDL receptor related protein 12)
- Nisch (nischarin)
- Npnt (nephronectin)
- P4hb (prolyl 4-hydroxylase subunit beta)
- Svep1 (sushi, von Willebrand factor type A, EGF and pentraxin domain containing 1)
- Thbs1 (thrombospondin 1)
- Tspan4 (tetraspanin 4)

Genes annotated directly: enables, IBA (7):
- Ccn4 (cellular communication network factor 4)
- Fermt1 (FERM domain containing kindlin 1)
- Itgb2
- Itgb4
- Itgb7
- Itgb8
- Itgbl1

Genes annotated directly: enables, ISO (45):
- Actn1 (actinin, alpha 1)
- Adam17 (ADAM metallopeptidase domain 17)
- Adam9 (ADAM metallopeptidase domain 9)
- App (amyloid beta precursor protein)
- Cd177 (CD177 molecule)
- Cd226 (CD226 molecule)
- Cd40lg (CD40 ligand)
- Cdh17 (cadherin 17)
- Cdh26 (cadherin 26)
- Col3a1 (collagen type III alpha 1 chain)
- Col4a3 (collagen type IV alpha 3 chain)
- Comp (cartilage oligomeric matrix protein)
- Cxadr (CXADR cell adhesion molecule)
- Cxcl12 (C-X-C motif chemokine ligand 12)
- Dab2 (DAB adaptor protein 2)
- Dst (dystonin)
- Emp2 (epithelial membrane protein 2)
- F11r (F11 receptor)
- Fermt3 (FERM domain containing kindlin 3)
- Frmd5 (FERM domain containing 5)
- Hmgb1 (high mobility group box 1)
- Ibsp (integrin-binding sialoprotein)
- Igf1 (insulin-like growth factor 1)
- Itga6
- Itgb1bp1
- Jam2 (junctional adhesion molecule 2)
- Jaml (junction adhesion molecule like)
- Kdr (kinase insert domain receptor)
- L1cam (L1 cell adhesion molecule)
- Lgals8 (galectin 8)
- Mfge8 (milk fat globule EGF and factor V/VIII domain containing)
- Pdia4 (protein disulfide isomerase family A, member 4)
- Prkca (protein kinase C, alpha)
- Ptn (pleiotrophin)
- Ptpn2 (protein tyrosine phosphatase, non-receptor type 2)
- S1pr2 (sphingosine-1-phosphate receptor 2)
- S1pr3 (sphingosine-1-phosphate receptor 3)
- Sfrp2 (secreted frizzled-related protein 2)
- Src (SRC proto-oncogene, non-receptor tyrosine kinase)
- Syk (spleen associated tyrosine kinase)
- Thbs4 (thrombospondin 4)
- Tnc (tenascin C)
- Utrn (utrophin)
- Vtn (vitronectin)
- Vwf (von Willebrand factor)

Genes annotated directly: enables, ISS; ISO (13):
- Nrg1 (neuregulin 1)
- Igf2 (insulin-like growth factor 2)
- Myh9 (myosin, heavy chain 9)
- Plpp3 (phospholipid phosphatase 3)
- Il1b (interleukin 1 beta)
- Fbln5 (fibulin 5)
- Selp (selectin P)
- Ppial4d (peptidylprolyl isomerase A (cyclophilin A)-like 4D)
- Cx3cl1 (C-X3-C motif chemokine ligand 1)
- Ptprz1 (protein tyrosine phosphatase, receptor type Z1)
- Ppia (peptidylprolyl isomerase A)
- Fgf1 (fibroblast growth factor 1)
- Cd81 (Cd81 molecule)

Complexes and other annotated entities (1):
- Thrombospondin 4 complex: enables, NAS PMID:10956668

Further genes annotated to more specific terms (3):
Emilin1 Itga9 Madcam1

GO term: integrin binding
Binding to an integrin.
Identifier: GO:0005178
Parent terms: is a signaling receptor binding; is a protein-containing complex binding; is a cell adhesion molecule binding
Child terms with annotated genes: integrin binding involved in cell-matrix adhesion (5)
